# regulation of apoptotic signaling pathway (GO:2001233)

Organism: Homo sapiens
Source: miEAA, GO Annotations indirect mature

microRNAs (79):
hsa-miR-1-3p hsa-miR-106b-5p hsa-miR-1184 hsa-miR-1200 hsa-miR-1226-3p hsa-miR-1249-5p hsa-miR-1252-5p hsa-miR-1307-3p hsa-miR-17-3p hsa-miR-186-3p hsa-miR-18a-3p hsa-miR-18a-5p hsa-miR-1914-3p hsa-miR-197-3p hsa-miR-1976 hsa-miR-218-5p hsa-miR-26a-5p hsa-miR-30c-1-3p hsa-miR-31-3p hsa-miR-3148 hsa-miR-3200-3p hsa-miR-320a-3p hsa-miR-320b hsa-miR-323a-5p hsa-miR-324-5p
hsa-miR-342-5p hsa-miR-363-5p hsa-miR-3907 hsa-miR-423-5p hsa-miR-4299 hsa-miR-4324 hsa-miR-4418 hsa-miR-4456 hsa-miR-4471 hsa-miR-455-3p hsa-miR-4651 hsa-miR-4662a-3p hsa-miR-4664-5p hsa-miR-4668-5p hsa-miR-4802-3p hsa-miR-509-3-5p hsa-miR-509-5p hsa-miR-5194 hsa-miR-544b hsa-miR-548ac hsa-miR-548at-3p hsa-miR-548ay-3p hsa-miR-548bb-3p hsa-miR-548d-3p hsa-miR-548h-3p
hsa-miR-548q hsa-miR-548v hsa-miR-548z hsa-miR-570-3p hsa-miR-6068 hsa-miR-608 hsa-miR-610 hsa-miR-651-3p hsa-miR-6515-5p hsa-miR-6737-5p hsa-miR-6738-5p hsa-miR-6745 hsa-miR-6747-5p hsa-miR-6750-5p hsa-miR-6782-5p hsa-miR-6783-5p hsa-miR-6797-5p hsa-miR-6812-5p hsa-miR-6819-5p hsa-miR-6822-5p hsa-miR-6830-5p hsa-miR-6845-3p hsa-miR-6880-5p hsa-miR-6890-5p hsa-miR-760
hsa-miR-7847-3p hsa-miR-7978 hsa-miR-8059 hsa-miR-876-3p
